# regulation of postsynaptic neurotransmitter receptor endocytosis

Organism: Homo sapiens
Source: SynGO expert annotations, shown on human orthologs

Genes annotated directly (43):
- AKAP5 (A-kinase anchoring protein 5): (Cultured neurons, Over-expression, Antibody, Confocal, IP + WB/MSMS) PMID 19169250
- ARC (activity regulated cytoskeleton associated protein): (Cultured neurons, Genetic transformation, Over-expression, Confocal) PMID 17088211
- ATAD1 (ATPase family AAA domain containing 1): (Intact tissue, Cultured neurons, Genetic transformation, Confocal, Optical physiology) PMID 21496646
- CBLB (Cbl proto-oncogene B): (Cultured neurons, Antibody, Confocal) PMID 32606037
- DRD3 (dopamine receptor D3): (Intact tissue, Cultured neurons, Antagonist / agonist, Wide-field fluorescence, Whole-cell patch clamp, Western blot) PMID 16510729
- DRD4 (dopamine receptor D4): (Intact tissue, Cultured neurons, Genetic transformation, Antagonist / agonist, Confocal, Whole-cell patch clamp) PMID 18832154
- EFNB2 (ephrin B2): (Intact tissue, Cultured neurons, Genetic transformation, Over-expression, Antibody, Confocal, Wide-field fluorescence, Whole-cell patch clamp, Western blot, IP + WB/MSMS) PMID 19160501
- GSG1L (GSG1 like): (Intact tissue, Cultured neurons, Non-neuronal tissue, Genetic transformation, Over-expression, Antibody, Confocal, Whole-cell patch clamp, Electrophysiology) PMID 26932439
- HAP1 (huntingtin associated protein 1): (Intact tissue, Cultured neurons, Over-expression, Antibody, Whole-cell patch clamp, Western blot, IP + WB/MSMS) PMID 15310851
- HIP1 (huntingtin interacting protein 1): (Intact tissue, Cultured neurons, Genetic transformation, Over-expression, Antibody, Confocal, Optical physiology, IP + WB/MSMS) PMID 12839988
- HPCA (hippocalcin): (Intact tissue, RNAi / shRNA, Whole-cell patch clamp) PMID 20852624
- IQSEC1 (IQ motif and Sec7 domain ArfGEF 1): (Intact tissue, Genetic transformation, RNAi / shRNA, Whole-cell patch clamp, Western blot, Biochemical fractionation, IP + WB/MSMS, Y2H) PMID 20547133
- ITGB3 (integrin subunit beta 3): (Cultured neurons, Over-expression, Antagonist / agonist, Confocal, Whole-cell patch clamp) PMID 18549786
- LPAR1 (lysophosphatidic acid receptor 1): (Intact tissue, RNAi / shRNA, Antagonist / agonist, Confocal, Whole-cell patch clamp, Western blot) PMID 25996636
- LRP1 (LDL receptor related protein 1): (Cultured neurons, Antagonist / agonist, Antibody, Genetic transformation, IP + WB/MSMS) PMID 23760271
- MDM2 (MDM2 proto-oncogene): (Cultured neurons, Non-neuronal tissue, Over-expression, Antibody, Antagonist / agonist, Confocal, IP + WB/MSMS) PMID 14642282
- MIB2 (MIB E3 ubiquitin protein ligase 2): (Cultured neurons, Non-neuronal tissue, Antibody, Confocal, IP + WB/MSMS) PMID 17962190
- NCDN (neurochondrin): (Cultured neurons, RNAi / shRNA, Confocal, IP + WB/MSMS) PMID 34907024
- NEDD4 (NEDD4 E3 ubiquitin protein ligase): (Cultured neurons, RNAi / shRNA, Over-expression, Confocal, Electrophysiology, Western blot) PMID 21148011
- NEDD4L (NEDD4 like E3 ubiquitin protein ligase): (Cultured neurons, Over-expression, IP + WB/MSMS, Western blot) PMID 28212375
- NRG1 (neuregulin 1): (Intact tissue, Cultured neurons, Over-expression, Confocal, Whole-cell patch clamp, Field recordings) PMID 16221846
- NUMB (NUMB endocytic adaptor protein): (Intact tissue, Genetic transformation, Antibody, Whole-cell patch clamp, Western blot, Biochemical fractionation) PMID 26621723
- OPHN1 (oligophrenin 1): (Intact tissue, Cultured neurons, RNAi / shRNA, Over-expression, Antagonist / agonist, Confocal, Whole-cell patch clamp, Optical physiology) PMID 24966368
- PACSIN1 (protein kinase C and casein kinase substrate in neurons 1): (Intact tissue, Cultured neurons, Non-neuronal tissue, Over-expression, Confocal, IP + WB/MSMS, Y2H) PMID 16617342; (Cultured neurons, RNAi / shRNA, Over-expression, Confocal) PMID 23918399
- PICK1 (protein interacting with PRKCA 1): (Cultured neurons, RNAi / shRNA, Over-expression, Confocal, Western blot) PMID 28855251
- PIP5K1C (phosphatidylinositol-4-phosphate 5-kinase type 1 gamma): (Intact tissue, Cultured neurons, RNAi / shRNA, Over-expression, Confocal, Whole-cell patch clamp, Western blot, Biochemical fractionation) PMID 22243752
- PPP3R1 (protein phosphatase 3 regulatory subunit B, alpha): (Intact tissue, Genetic transformation, Field recordings) PMID 11733061
- RABEP1 (rabaptin, RAB GTPase binding effector protein 1): (Cultured neurons, Over-expression, Confocal) PMID 34564930
- RALA (RAS like proto-oncogene A): (Cultured neurons, Genetic transformation, RNAi / shRNA, Over-expression, Antagonist / agonist, Antibody, Confocal, Whole-cell patch clamp, IP + WB/MSMS) PMID 19823667
- RNF216 (ring finger protein 216): (Cultured neurons, RNAi / shRNA, Antibody, Whole-cell patch clamp) PMID 24945773
- RNF220 (ring finger protein 220): (Intact tissue, Cultured neurons, Genetic transformation, Antibody, Over-expression, Confocal, Western blot, Biochemical fractionation, IP + WB/MSMS, Whole-cell patch clamp) PMID 36179027
- RNF34 (ring finger protein 34): (Cultured neurons, RNAi / shRNA, Confocal) PMID 25193658
- SCRIB (scribble planar cell polarity protein): (Intact tissue, Cultured neurons, Non-neuronal tissue, RNAi / shRNA, Over-expression, Wide-field fluorescence, Whole-cell patch clamp, IP + WB/MSMS, Y2H) PMID 25310985
- SIRT2 (sirtuin 2): (Intact tissue, Cultured neurons, Genetic transformation, Antagonist / agonist, Confocal, Whole-cell patch clamp, Field recordings, Western blot) PMID 28793258
- SUSD4 (sushi domain containing 4): (Cultured neurons, Intact tissue, Over-expression, Genetic transformation, Confocal, IP + WB/MSMS, Whole-cell patch clamp) PMID 33661101
- SYNE1 (spectrin repeat containing nuclear envelope protein 1): (Cultured neurons, RNAi / shRNA, Electron Microscopy, Wide-field fluorescence, Western blot) PMID 15541315
- SYNJ1 (synaptojanin 1): (Cultured neurons, Genetic transformation, Over-expression, Whole-cell patch clamp, Optical physiology) PMID 18987319
- SYT17 (synaptotagmin 17): (Intact tissue, Genetic transformation, Whole-cell patch clamp, Confocal) PMID 31387992
- TAMALIN (trafficking regulator and scaffold protein tamalin): (Cultured neurons, RNAi / shRNA, Confocal) PMID 32376687
- TSPAN7 (tetraspanin 7): (Cultured neurons, RNAi / shRNA, Over-expression, Antibody, Wide-field fluorescence) PMID 22445342
- USP46 (ubiquitin specific peptidase 46): (Cultured neurons, RNAi / shRNA, Over-expression, Whole-cell patch clamp, Western blot) PMID 26077708
- USP6 (ubiquitin specific peptidase 6): (Intact tissue, Genetic transformation, Western blot, Biochemical fractionation, IP + WB/MSMS) PMID 31841517
- VAC14 (VAC14 component of PIKFYVE complex): (Cultured neurons, Genetic transformation, Antibody, Confocal, Whole-cell patch clamp) PMID 22842785

Identifier: GO:0099149
Parent terms: under postsynaptic neurotransmitter receptor endocytosis
